double-stranded telomeric DNA binding
Macaca mulatta, Gene Ontology annotations

Binding to double-stranded telomere-associated DNA.

Identifier: GO:0003691
Parent terms: is a double-stranded DNA binding; is a telomeric repeat DNA binding
Aspect: molecular function
Evidence codes: IBA biological aspect of ancestor; IEA electronic annotation

Genes annotated directly (5):
- RAD50 (RAD50 double strand break repair protein): enables, IBA
- TERF1 (telomeric repeat binding factor 1): enables, IBA; IEA
- TERF2 (telomeric repeat binding factor 2): enables, IBA; IEA
- XRCC5 (X-ray repair cross complementing 5): contributes to, IEA
- XRCC6 (X-ray repair cross complementing 6): contributes to, IEA

Genes annotated directly: enables, IEA (4):
- APEX1 (apurinic/apyrimidinic endodeoxyribonuclease 1)
- ZBTB48 (zinc finger and BTB domain containing 48)
- A0A1D5Q2R6
- HMBOX1 (homeobox containing 1)
